# GOBP_REGULATION_OF_MUSCLE_SYSTEM_PROCESS

Organism: Homo sapiens
Source: MSigDB 2026.2.Hs, GO biological process

regulation of muscle system process

Members (257):
ARRB2, HSP90AA1, MLIP, MYMK, TRPV4, SLC9A1, ATP2B4, TACR2, MIR34B, GJA5, PIK3CG, AKAP9, SUMO1, PLN, ACACB, LMNA, MYLK2, SRI, MRGPRD, CACNA2D2, MIR143, CALM3, TRIM63, ZC3H12A, FOXO1,
MEF2A, KCNJ2, TRPC3, HDAC4, TNNC2, RANGRF, GSTO1, TNFRSF1B, NEUROG1, MIR499A, SMAD3, ADRB2, TWF1, ATP1B1, JPH4, CACNB1, PRKACA, DSC2, TACR3, GHSR, ADRA2B, DOCK5, ADORA1, PROK2, PRKCA,
MIR208B, ABCC8, MYLK, SCN10A, DLG1, OXTR, NPPA, EDN1, GRK2, ATP2A2, RGS4, CAMK2G, HAND2, JUND, SOD1, KLF4, SLN, YY1, MIR199B, TRDN, JPH2, PDE4D, CTDP1, AKAP6, GHRL,
PARP1, CACNG1, MIR199A1, FOXP1, CACNA2D3, PAK1, ITGA2, APLNR, GATA5, PKP2, ANK2, SMAD7, ENO1, MYH7B, UCN, PDE4B, ADRB3, SLC8A1, DSG2, MIR153-1, KCNQ1, TOMM70, HRC, TNNT3, TNNT1,
CHRM3, SMAD4, MYBPH, SRF, JPH3, MYBPC3, CACNB2, CERS1, MIR1-1, RYR2, TNNI3K, ASPH, TNNT2, MIR133A1, MIR208A, PRKG1, OXGR1, TPM1, CHGA, KCNB2, MAP2K1, DAG1, IGFBP5, CAMK2B, MYOCD,
FKBP1C, STRIT1, FKBP1A, NOTCH1, OXT, ATP2A1, ATP1A2, ATP2B1, MYL5, SPHK1, ADRA2C, RGS2, KBTBD13, ERRFI1, ACE2, JPH1, CTNNA3, IGF1, DOCK4, DMD, NR4A3, GSTM2, EDN3, ADRA1A, DCANP1,
CLIC2, SPX, CACNB4, EHD3, PDE9A, STC1, MIR30E, ABAT, NOL3, NMU, CALM1, FGF13, MYL3, SCN5A, STUB1, CASQ2, FBXO32, CAV1, JUP, ROCK2, ZDHHC21, CAMK2D, BMP10, EDN2, P2RX4,
TIFAB, AGT, F2R, SCN4A, NOS3, PPP1R12B, KIT, HCN4, MSTN, IL6ST, TNNI3, BIN1, TNNI1, CALHM5, CTTN, CACNB3, RNF207, FOXO3, NPR3, SLC8A3, PPARA, IL10RA, GSK3A, TNFRSF1A, GPER1,
MYL2, GATA4, DSP, MIR34C, LMCD1, NKX2-5, MIR17, CACNA2D4, CARTPT, CALM2, MIR19A, PPARG, TRPM4, ADRA2A, CHRNA3, MIR214, MYH7, G6PD, SETD3, MIR20A, IL10, FKBP1B, CHRM2, PRKD1, C12orf57,
CASQ1, MIR25, CALCA, MTPN, CACNA1S, ACTN3, TNNC1, ADCY10, KCNA1, TACR1, MYL9, CAV3, MIR21, CACNA1C, ROCK1, GLRX3, GNAI1, ADRA1B, DMPK, NOS1, MIR448, INS, GNAS, MIR200C, CNN1,
NMUR2, CACNA2D1, MIR19B1, DAPK3, ADGRD1, MYOG, MIR145

Exact source: GO:0090257
